# retinitis pigmentosa

Organism: Homo sapiens
Source: Harmonizome dataset DISEASES Curated Gene-Disease Association Evidence Scores
Set type: disease
Association: gene-disease associations by integrating evidence from manual literature curation
Measurement: association by literature curation

A retinal degeneration characterized by the gradual deterioration of the photoreceptors or the retinal pigment epithelium of the retina leading to progressive sight loss. (Human Disease Ontology, DOID_10584)

Genes (74):
ABCA4 ABHD12 ADGRV1 ARL6 BEST1 C1QTNF5 CA4 CDH23 CERKL CIB2 CLRN1 CNGA1 CNGB1 CRB1 CRX DHDDS EYS FAM161A FLVCR1 FSCN2 GUCA1B HARS1 IDH3B IMPDH1 IMPG2
KLHL7 LRAT MAK MERTK MFRP MYO7A NEK2 NR2E3 NRL PCARE PCDH15 PDE6A PDE6B PDE6G PDZD7 PEX7 PHYH PRCD PROM1 PRPF3 PRPF31 PRPF6 PRPF8 PRPH2 RBP3
RDH12 RGR RHO RLBP1 ROM1 RP1 RP2 RP9 RPE65 RPGR SAG SEMA4A SLC4A4 SLC7A14 SNRNP200 SPATA7 TOPORS TTC8 TULP1 USH1C USH1G USH2A WDR19 ZNF513
